Organism: Homo sapiens
Source: Harmonizome dataset HMDB Metabolites of Enzymes
Set type: metabolite
Association: protein-metabolite associations by manual literature curation
Measurement: association by literature curation

Genes (34):
LIPG, MTTP, PNLIPRP1, P4HB, LIPE, MOGAT3, CES1, LIPF, CPT1B, SLC27A1, APOA5, LIPC, PNLIPRP2, MOGAT1, CPT2, PNLIP, PNPLA4, PNPLA3, LIPA, APOC3, MGLL, CD36, APOE, LPL, PLB1,
CEL, CPT1A, APOB, CETP, MOGAT2, DGAT1, APOA1, DGAT2, APOA4

Set: TG(18:0/18:3(9Z,12Z,15Z)/20:3(5Z,8Z,11Z))
Link: http://www.hmdb.ca/metabolites/HMDB45298
